# response to cation stress

Organism: Mus musculus
Source: Gene Ontology annotations
Aspect: biological process
Evidence codes: IMP mutant phenotype; ISO sequence orthology

Any process that results in a change in state or activity of a cell or an organism (in terms of movement, secretion, enzyme production, gene expression, etc.) as a result of cation stress, an increase or decrease in the concentration of positively charged ions in the environment.

Genes annotated directly (2):
- Ptk2b (PTK2 protein tyrosine kinase 2 beta): involved in, ISO
- Slco1b2 (solute carrier organic anion transporter family, member 1b2): acts upstream of or within, IMP PMID:24613363

Identifier: GO:0043157
Parent terms: is a response to salt stress
